microRNA set: detoxification of zinc ion (GO:0010312)
Species: Homo sapiens
Database: miEAA, GO Annotations indirect mature

microRNAs (83):
hsa-miR-6744-5p, hsa-miR-3612, hsa-miR-497-3p, hsa-miR-106a-5p, hsa-miR-29c-3p, hsa-miR-129-5p, hsa-miR-615-3p, hsa-miR-526b-5p, hsa-miR-519a-3p, hsa-miR-6511a-5p, hsa-miR-496, hsa-miR-4695-5p, hsa-miR-5571-5p, hsa-miR-3133, hsa-miR-5692a, hsa-miR-4253, hsa-miR-20b-5p, hsa-miR-6776-3p, hsa-miR-548h-3p, hsa-miR-26b-5p, hsa-miR-450b-5p, hsa-miR-557, hsa-miR-1910-3p, hsa-miR-5682, hsa-miR-33b-5p,
hsa-miR-3945, hsa-miR-548ap-3p, hsa-miR-29b-3p, hsa-miR-526b-3p, hsa-miR-507, hsa-miR-888-5p, hsa-miR-6516-5p, hsa-miR-1277-5p, hsa-miR-6499-3p, hsa-miR-93-5p, hsa-miR-6774-5p, hsa-miR-519c-3p, hsa-miR-519b-3p, hsa-miR-17-5p, hsa-miR-335-3p, hsa-miR-106b-5p, hsa-miR-1303, hsa-miR-6840-3p, hsa-miR-16-5p, hsa-miR-6862-5p, hsa-miR-519d-3p, hsa-miR-650, hsa-miR-193b-3p, hsa-miR-4501, hsa-let-7b-5p,
hsa-miR-511-5p, hsa-miR-548t-3p, hsa-miR-548bb-3p, hsa-miR-155-5p, hsa-miR-3189-3p, hsa-miR-6728-3p, hsa-miR-6830-3p, hsa-miR-4524b-3p, hsa-miR-548z, hsa-miR-3191-5p, hsa-miR-6871-3p, hsa-miR-548aa, hsa-miR-455-3p, hsa-miR-4506, hsa-miR-4327, hsa-miR-187-5p, hsa-miR-1827, hsa-miR-5584-3p, hsa-miR-548ac, hsa-miR-3680-3p, hsa-miR-548d-3p, hsa-miR-665, hsa-miR-3611, hsa-miR-29a-3p, hsa-miR-4724-5p,
hsa-miR-4424, hsa-miR-7705, hsa-miR-186-5p, hsa-miR-635, hsa-miR-33a-5p, hsa-miR-4539, hsa-miR-20a-5p, hsa-miR-4537
